Chlamydophila Infections
Mus musculus, Rat Genome Database disease ontology annotations

Infections with bacteria of the genus CHLAMYDOPHILA.

Identifier: DOID:9008527
Synonyms: Chlamydophila Infection; Chlamydophila infectious disease
Parent terms: is a Chlamydiaceae Infections
Child terms with annotated genes: Chlamydia pneumonia (6)
Evidence codes: IEP expression pattern; IMP mutant phenotype; ISO sequence orthology

Genes annotated directly (4):
- Hdc (histidine decarboxylase): IEP PMID:14556983
- Mmp2 (matrix metallopeptidase 2): ISO PMID:12526080
- Mmp14 (matrix metallopeptidase 14 (membrane-inserted)): IEP PMID:12526080
- Lcn2 (lipocalin 2): exacerbates, IMP PMID:23317919

Further genes annotated to more specific terms (6):
- Nos2 (nitric oxide synthase 2, inducible)
- Pdcd1 (programmed cell death 1)
- Ido2 (indoleamine 2,3-dioxygenase 2)
- Ido1 (indoleamine 2,3-dioxygenase 1)
- Pik3cd (phosphatidylinositol-4,5-bisphosphate 3-kinase catalytic subunit delta)
- Cd274 (CD274 antigen)
